Organism: Gallus gallus
Source: Gene Ontology annotations
Aspect: biological process
Evidence codes: IEA electronic annotation

Genes annotated directly: involved in, IEA (4):
- FGF10 (fibroblast growth factor 10)
- PAK1 (p21 (RAC1) activated kinase 1)
- PKD1 (polycystin 1, transient receptor potential channel interacting)
- SLIT2 (slit guidance ligand 2)

Further genes annotated to more specific terms (20):
HS3ST3A1, SOX9, FGF1, WT1, TMEM59L, ETS2, TCF21, ATVR1, CTSH, TIE1, BMP4, SFRP2, LHX1, GDF2, PAX2, TBX2, SEMA3E, CTSZ, DLL4, COL4A1

GO term: branching morphogenesis of an epithelial tube
The process in which the anatomical structures of branches in an epithelial tube are generated and organized. A tube is a long hollow cylinder.
Identifier: GO:0048754
Parent terms: is a tube morphogenesis; is a morphogenesis of a branching epithelium; part of epithelial tube morphogenesis
Child terms with annotated genes: branching involved in blood vessel morphogenesis (7); branching involved in ureteric bud morphogenesis (9); epithelial tube branching involved in lung morphogenesis (3); branching involved in lymph vessel morphogenesis (1)
